Organism: Caenorhabditis elegans
Source: WormEnrichr library Coexpression Predicted GO Biological Process 2018
Set type: genes predicted for the term from their co-expression with genes already linked to it

Genes (184):
acy-3, afd-1, agef-1, aman-2, apa-2, apb-1, atf-2, atgp-1, B0198.3, bicd-1, blmp-1, C05C8.7, C14B9.2, cdh-3, ceh-48, chc-1, che-3, cogc-1, cogc-4, copa-1, copb-2, copd-1, copg-1, cpsf-1, crb-1,
daf-19, daf-8, deb-1, dep-1, dhc-1, dig-1, dpy-10, dpy-2, dpy-3, dpy-7, dre-1, dys-1, ears-1, ebax-1, eel-1, egl-15, egl-19, ego-2, epg-3, epg-5, epi-1, eps-8, exc-5, F10G7.10, F38A1.8,
F43B10.1, F46B6.6, fmi-1, fut-8, gbf-1, gcn-1, gcy-12, glo-4, gon-1, grh-1, hecd-1, hgap-2, hlb-1, hmgs-1, hpo-29, ina-1, jac-1, jmjd-3.1, jph-1, K02G10.5, klc-2, laf-1, lam-2, let-268, let-4,
let-653, let-805, lgl-1, lin-17, lpd-3, lrk-1, lrp-1, lrp-2, madd-2, madf-5, magi-1, mboa-1, mca-3, mel-11, mig-6, mlk-1, mrck-1, mrp-1, myrf-1, nab-1, nhl-1, nid-1, nol-6, nsy-4, pac-1,
pad-1, par-1, pat-2, pat-4, peb-1, pezo-1, phka-1, phy-2, pifk-1A, plx-1, plx-2, pmr-1, ptp-3, ptr-4, pxn-2, R06F6.8, rbc-1, rgl-1, rha-2, rin-1, rpm-1, rrc-1, sax-3, sax-7, sec-16A.1,
sec-16A.2, sec-23, sel-2, set-16, shn-1, slo-1, sma-1, smgl-1, smp-1, snf-1, soc-2, spc-1, ssl-1, strm-1, sup-37, syd-2, syg-1, syg-2, sym-2, T04B8.5, tank-1, tat-5, tbc-11, tbc-17, ten-1,
tftc-1, tln-1, toca-1, tol-1, trpp-8, trr-1, tsp-14, ttc-7, ubr-1, uggt-1, uig-1, unc-112, unc-33, unc-44, unc-45, unc-5, unc-52, unc-53, unc-63, unc-68, unc-70, unc-73, unc-82, unc-83, vab-10,
vab-19, vps-11, vps-13D, vps-50, Y45F10D.7, Y54E10A.11, ZC190.4, znfx-1, zoo-1

Gene set: membrane fusion (GO:0061025)
